lymphatic endothelial cell differentiation
Homo sapiens, Harmonizome dataset GO Biological Process Annotations 2023

The process in which a venous blood vessel endothelial cell acquires specialized features of a lymphatic vessel endothelial cell, a thin flattened cell that lines the inside surfaces of lymph vessels. (Gene Ontology, GO_0060836)

Link: http://amigo.geneontology.org/amigo/term/GO_0060836
Set type: biological process
Association: gene-biological process associations from curated gene annotations
Measurement: association by literature curation

Genes (8):
- ACVRL1 (activin A receptor like type 1)
- BMPR2 (bone morphogenetic protein receptor type 2)
- NR2F2 (nuclear receptor subfamily 2 group F member 2)
- SOX18 (SRY-box transcription factor 18)
- PDPN (podoplanin)
- TIE1 (tyrosine kinase with immunoglobulin like and EGF like domains 1)
- ACVR2B (activin A receptor type 2B)
- PROX1 (prospero homeobox 1)
